GO term: 3-sulfino-L-alanine: proton, glutamate antiporter activity
Species: Sus scrofa
Database: Gene Ontology annotations
Description: Enables the transfer of a solute or solutes from one side of a membrane to the other according to the reaction: 3-sulfino-L-alanine (cysteinesulfinate) (out) + H+(in) + L-glutamate(in) = 3-sulfino-L-alanine(in) + H+(out) + L-glutamate(out).
Identifier: GO:0000514
Parent terms: is a sulfur amino acid transmembrane transporter activity; is a dicarboxylic acid transmembrane transporter activity; is a proton transmembrane transporter activity; is a neutral L-amino acid transmembrane transporter activity; is a modified amino acid transmembrane transporter activity; is a amino acid:monoatomic cation antiporter activity
Aspect: molecular function
Evidence codes: IEA electronic annotation

Genes annotated directly (1):
- SLC25A13 (solute carrier family 25 member 13): enables, IEA
